# Mesothelioma

Organism: Homo sapiens
Source: miEAA, MNDR precursor

microRNAs (72):
- hsa-mir-92a-1
- hsa-mir-1287
- hsa-mir-509-1
- hsa-mir-486-1
- hsa-mir-619
- hsa-mir-1180
- hsa-mir-497
- hsa-mir-103a-1
- hsa-let-7a-1
- hsa-mir-600
- hsa-mir-627
- hsa-let-7d
- hsa-mir-582
- hsa-mir-106b
- hsa-mir-1236
- hsa-mir-106a
- hsa-mir-7-3
- hsa-mir-589
- hsa-mir-214
- hsa-mir-1184-1
- hsa-mir-30c-2
- hsa-mir-1-1
- hsa-mir-664a
- hsa-let-7b
- hsa-mir-34c
- hsa-mir-92a-2
- hsa-mir-20a
- hsa-mir-625
- hsa-mir-182
- hsa-mir-29a
- hsa-mir-662
- hsa-mir-511
- hsa-mir-17
- hsa-mir-1247
- hsa-mir-7-2
- hsa-let-7f-1
- hsa-mir-19b-1
- hsa-let-7f-2
- hsa-mir-611
- hsa-mir-18a
- hsa-let-7a-3
- hsa-mir-30e
- hsa-mir-30c-1
- hsa-mir-654
- hsa-mir-103a-2
- hsa-mir-203a
- hsa-mir-545
- hsa-mir-193a
- hsa-mir-124-2
- hsa-mir-126
- hsa-let-7g
- hsa-mir-641
- hsa-mir-371a
- hsa-mir-31
- hsa-mir-451a
- hsa-mir-635
- hsa-mir-34b
- hsa-mir-25
- hsa-mir-663a
- hsa-let-7c
- hsa-mir-935
- hsa-mir-20b
- hsa-mir-769
- hsa-mir-21
- hsa-mir-151a
- hsa-mir-1972-1
- hsa-mir-124-3
- hsa-mir-19b-2
- hsa-let-7e
- hsa-mir-205
- hsa-mir-7-1
- hsa-mir-143
